Organism: Homo sapiens
Source: Enrichr library DisGeNET
Set type: genes associated with a disease
Resource: https://www.disgenet.org

Genes (14):
- BAGE (B melanoma antigen)
- GAGE5 (G antigen 5)
- PRDM16 (PR/SET domain 16)
- HLA-C (major histocompatibility complex, class I, C)
- XAF1 (XIAP associated factor 1)
- SSX2B (SSX family member 2B)
- LEMD3 (LEM domain containing 3)
- SOX10 (SRY-box transcription factor 10)
- GAGE1 (G antigen 1)
- XIAP (X-linked inhibitor of apoptosis)
- HBE1 (hemoglobin subunit epsilon 1)
- GAGE4 (G antigen 4)
- SSX2 (SSX family member 2)
- MIA (MIA SH3 domain containing)

Set: MELORHEOSTOSIS, ISOLATED
